GO term: protein homodimerization activity (part 1 of 2)
Species: Homo sapiens
Database: Gene Ontology annotations
Description: Binding to an identical protein to form a homodimer.
Identifier: GO:0042803
Parent terms: is a identical protein binding; is a protein dimerization activity
Aspect: molecular function
Evidence codes: EXP inferred from experiment; IBA biological aspect of ancestor; IDA direct assay; IEA electronic annotation; IEP expression pattern; IMP mutant phenotype; IPI physical interaction; ISS sequence or structural similarity

Genes annotated directly (591):
- S100B (S100 calcium binding protein B): enables, IDA PMID:10913138; IPI with S100B PMID:9519411
- PTPA: enables, IDA PMID:16916641
- VIL1: enables, IDA PMID:17606613
- AOC1: enables, IPI with AOC1 PMID:19764817
- CBS: enables, IDA PMID:11483494
- IRF3: enables, IPI with IRF3 PMID:12062447; IDA PMID:22394562; IDA PMID:30699354
- GYG1: enables, IDA PMID:22160680; IDA PMID:30356213
- NEUROG1: enables, IDA PMID:20102160
- ALDH3A2: enables, IPI with ALDH3A2 PMID:25047030
- ADRB2 (adrenoceptor beta 2): enables, IPI with ADRB2 PMID:15123695
- ECT2: enables, IDA PMID:15545273
- HSD11B1: enables, IDA PMID:15513927; IDA PMID:17919905; IDA PMID:18069989; IDA PMID:18485702; 2 more
- CCL5: enables, IPI with CCL5 PMID:10488085
- FBXO4: enables, IPI with FBXO4 PMID:20181953
- CPQ (carboxypeptidase Q): enables, IDA PMID:12675526
- PEX7: enables, IDA PMID:11931631
- MVD: enables, IDA PMID:8626466
- GRHPR: enables, IDA PMID:16756993
- GEN1: enables, IDA PMID:26578604
- ACSL6: enables, IDA PMID:20429931
- SRF: enables, IPI with SRF PMID:3203386
- IL17D: enables, IDA PMID:12097364
- ZBTB16: enables, IDA PMID:8622986
- HVCN1 (hydrogen voltage gated channel 1): enables, IDA PMID:27859356; IEA
- APP: enables, IPI with APP PMID:15447668; IPI with APP PMID:18568035; IPI with APP PMID:22179788; IPI with APP PMID:23386614
- CBY1: enables, IDA PMID:21182262
- CASR: enables, IDA PMID:16740594; IDA PMID:27434672
- SLC26A5 (solute carrier family 26 member 5): enables, IDA PMID:34390643
- WARS1: enables, IDA PMID:22504299; IDA PMID:28369220
- EEA1 (early endosome antigen 1): enables, IDA PMID:11741531
- MAP3K11: enables, IPI with MAP3K11 PMID:9829970
- LHPP: enables, IPI with LHPP PMID:12801912
- BHLHE40: enables, IDA PMID:15560782
- CHMP4A: enables, IPI with CHMP4A PMID:14519844; IEA
- TOX3: enables, IDA PMID:21172805
- AOX1: enables, IDA PMID:26322824; IDA PMID:26842593
- TYMP: enables, IDA PMID:1590793
- BCL11A: enables, IPI with BCL11A PMID:16704730
- NR2F2: enables, IPI with NR2F2 PMID:18798693
- ELAVL1: enables, IPI with ELAVL1 PMID:17632515
- COMMD1: enables, IPI with COMMD1 PMID:15799966; IPI with COMMD1 PMID:17309234
- TRIM37: enables, IDA PMID:11279055
- TREX2: enables, IPI with UniProtKB:Q91XB0 PMID:11279105
- MTHFD1L: enables, IDA PMID:16171773
- NQO2: enables, IPI with NQO2 PMID:18254726
- PEX11B: enables, IDA PMID:20826455
- SLIT2: enables, IDA PMID:19498462
- SRR: enables, IPI with SRR PMID:20106978; IEA
- CREB3L3 (cAMP responsive element binding protein 3 like 3): enables, IPI with CREB3L3 PMID:16469704
- RAB11FIP2: enables, IPI with RAB11FIP2 PMID:16905101
- HNF1A: enables, IPI with HNF1A PMID:1677179
- CIB2: enables, IDA PMID:23023331
- KLHL7: enables, IDA PMID:21828050
- KCNN4: enables, IDA PMID:29953543
- VPS4B: enables, IDA PMID:16193069
- CNOT9: enables, IDA PMID:24768540
- CANT1: enables, IDA PMID:16835225
- CCDC88A: enables, IPI with CCDC88A PMID:16139227
- AMHR2: enables, IDA PMID:11549681
- TP53BP2: enables, IPI with TP53BP2 PMID:25963096; IPI with TP53BP2, TP53BP2 PMID:25963096
- STAT5B: enables, IDA PMID:29844444
- BST2: enables, IPI with BST2 PMID:20399176
- S100A11: enables, IDA PMID:10913138
- IKBKB: enables, IDA PMID:23091055
- S100A13: enables, IPI with S100A13 PMID:12746488; IPI with S100A13 PMID:16145699
- SLC5A5: enables, IDA PMID:18372236; IDA PMID:20797386; IDA PMID:31310151
- ZHX2: enables, IDA PMID:12741956
- TIMM10: enables, IPI with TIMM10 PMID:16387659
- STK4 (serine/threonine kinase 4): enables, IDA PMID:11805089
- S100A6: enables, IDA PMID:10913138; IPI with S100A6 PMID:11937060
- ENPP1: enables, IDA PMID:28964717; IDA PMID:7830796
- HHEX: enables, IPI with HHEX PMID:16540119
- SLC33A1: enables, IDA PMID:24828632
- UGT1A6: enables, IDA (occurs in endoplasmic reticulum) PMID:17179145; IEA
- PITPNM1: enables, IDA PMID:41129229
- CAMK2B (calcium/calmodulin dependent protein kinase II beta): enables, IPI with CAMK2B PMID:20668654; IEA
- TFAP2B: enables, IPI with TFAP2B PMID:11505339
- NOG: enables, IDA PMID:11562478
- APOE: enables, IPI with APOE PMID:8089103; IPI with APOE PMID:8245722; IPI with APOE (occurs in high-density lipoprotein particle; occurs in low-density lipoprotein particle; occurs in intermediate-density lipoprotein particle; occurs in very-low-density lipoprotein particle) PMID:9211985
- ZNF396: enables, IPI with ZNF396 PMID:12801647
- SP100: enables, IPI with SP100 PMID:9636146
- KYNU: enables, IDA PMID:11985583
- ZDHHC2: enables, IDA PMID:23793055
- CRYM: enables, IDA PMID:12590647
- STK10: enables, IDA PMID:18239682
- SPPL2B: enables, IDA PMID:15385547; IDA PMID:15998642; IDA PMID:16873890; IEA
- GIMAP7: enables, IPI with GIMAP7 PMID:23454188
- CEP57: enables, IPI with CEP57 PMID:12717444
- MAP3K5: enables, IDA PMID:11920685
- ACTN4: enables, IPI with ACTN4 PMID:22351778
- FLRT3: enables, IDA PMID:26235030
- CARD8: enables, IDA PMID:15030775
- SRGAP2: enables, IDA PMID:20810653
- TERT: enables, IDA PMID:11432839; IPI with TERT PMID:23474713
- GBP5 (guanylate binding protein 5): enables, IDA PMID:21151871; IDA PMID:33876762
- GSS: enables, IDA PMID:10369661
- SMAD4: enables, IPI with SMAD4 PMID:8774881
- IL6R: enables, IPI with IL6R PMID:12633863
- CHEK2: enables, IDA PMID:16794575
- SLC4A1: enables, IPI with SLC4A1 PMID:379653
- UGT1A10: enables, IDA (occurs in endoplasmic reticulum) PMID:17179145; IEA
- PKM (pyruvate kinase M1/2): enables, IDA PMID:22306293; IDA PMID:24120661
- IMPA1: enables, IDA PMID:17068342
- COL9A2: enables, IPI with COL9A2 PMID:8660302
- CEP135: enables, IDA PMID:27477386
- DNAAF19: enables, IDA (occurs in respiratory tract epithelial cell) PMID:22581229
- XPNPEP3: enables, IPI with XPNPEP3 PMID:28476889
- TRIM8: enables, IPI with TRIM8 PMID:11331580
- GLB1: enables, IPI with GLB1 PMID:22128166
- SARS1: enables, IPI with SARS1 PMID:26433229
- IRAK2 (interleukin 1 receptor associated kinase 2): enables, IPI with IRAK2 PMID:10383454
- TIMM9 (translocase of inner mitochondrial membrane 9): enables, IPI with TIMM9 PMID:16387659
- DDIT3: enables, IDA PMID:18534616
- PSPH: enables, IPI with PSPH PMID:12777757
- GLA: enables, IDA PMID:6256390
- HOOK1: enables, IDA PMID:32073997
- APOA2: enables, IDA PMID:17264082
- DPP4 (dipeptidyl peptidase 4): enables, IPI with DPP4 PMID:14684150; IPI with DPP4 PMID:15448155
- MID1: enables, IDA PMID:11806752; IEA
- HLA-G: enables, IDA PMID:12874224; IDA PMID:22802125
- DAB2IP: enables, IPI with DAB2IP PMID:12813029
- UGT1A3: enables, IDA (occurs in endoplasmic reticulum) PMID:17179145
- TOP2A: enables, IPI with TOP2A PMID:10473615
- GBP3 (guanylate binding protein 3): enables, IDA PMID:21151871
- CIP2A: enables, IDA PMID:28174209
- NPR3: enables, IDA PMID:16870210
- PML (PML nuclear body scaffold): enables, IPI with PML PMID:9230084
- AGXT: enables, IDA PMID:10960483; IDA PMID:12777626; IDA PMID:12899834; IDA PMID:16971151; 1 more
- WRN: enables, IDA PMID:10783163
- PNPO: enables, IDA PMID:12824491
- MTUS2: enables, IPI with MTUS2 PMID:19543227
- CLN6: enables, IDA PMID:15010453
- DSCAML1: enables, IDA PMID:11453658
- ACTN1: enables, IDA (has input UniProtKB:Q7TPR4) PMID:11223950; IEA
- STARD3: enables, IDA PMID:15718238
- GSTA4: enables, IPI with GSTA4 PMID:10329152
- CEP43 (centrosomal protein 43): enables, IDA PMID:16690081
- HMOX1: enables, IDA PMID:19556236
- TTN: enables, IPI with TTN PMID:9804419
- CACYBP: enables, IPI with CACYBP PMID:16085652
- TPD52L1: enables, IDA PMID:9484778
- TFRC: enables, IPI with TFRC PMID:9546397
- DAPK3: enables, IDA PMID:18239682
- GOLGA5 (golgin A5): enables, IPI with GOLGA5 PMID:9915833
- FMR1: enables, IDA PMID:7489725; IEA
- DCLRE1B: enables, IDA PMID:20479256
- RRAGA: enables, IDA PMID:14660641
- S100Z (S100 calcium binding protein Z): enables, IDA PMID:11747429
- BIRC5: enables, IDA PMID:10876248; IDA PMID:10949039; IPI with BIRC5 PMID:16291752
- TPI1: enables, IDA PMID:18562316
- SNX6: enables, IPI with SNX6 PMID:11279102
- VPS25: enables, IPI with VPS25 PMID:14519844
- KYAT1: enables, IPI with KYAT1 PMID:15364907
- SDS: enables, IDA PMID:15689518
- CARNMT1: enables, IDA PMID:29463897
- PSMF1: enables, IPI with PSMF1 PMID:18495667
- QTRT2: enables, IDA PMID:20354154
- PANK1: enables, IDA PMID:17631502
- PRMT2: enables, IPI with PRMT2 PMID:12039952
- CUBN: enables, IDA PMID:10552972
- NAA60: enables, IDA PMID:27320834
- TCF3: enables, IPI with TCF3 PMID:10652346; IDA PMID:10958665; IDA PMID:14752053; IDA PMID:8759016
- CISD2: enables, IDA PMID:19580816
- CDADC1: enables, IDA PMID:26945630
- IRAK1: enables, IPI with IRAK1 PMID:10383454
- KHK: enables, IDA PMID:19237742
- PEX11A (peroxisomal biogenesis factor 11 alpha): enables, IDA PMID:20826455
- MTPAP: enables, IPI with MTPAP PMID:21292163
- GBP2: enables, IDA PMID:21151871
- KCNH2: enables, IPI with KCNH2 PMID:8995352
- CHMP1A: enables, IPI with CHMP1A PMID:14505570; IPI with CHMP1A PMID:14519844
- ABCB7: enables, IDA PMID:30765471
- CRYAB: enables, IPI with CRYAB PMID:19646995
- APPL1: enables, IDA PMID:18034774
- GSTM3: enables, IPI with GSTM3 PMID:8373352; IDA PMID:9545290
- ADRA2A: enables, IDA PMID:16605244
- UPB1: enables, IDA PMID:29976570
- ALS2: enables, IPI with ALS2 PMID:15247254
- GDF15: enables, IDA PMID:29046435; IEA
- RBM11: enables, IDA PMID:21984414
- MAD2L1: enables, IPI with MAD2L1 PMID:18022367
- G6PD: enables, IPI with G6PD PMID:15858258; IPI with G6PD PMID:38066190
- MGLL: enables, IPI with MGLL PMID:19957260
- MYH9: enables, IDA PMID:12237319
- LRRK2: enables, IPI with LRRK2 PMID:16321986
- IKZF3: enables, IDA PMID:17646674; IDA PMID:34155405
- LCT (lactase): enables, IDA PMID:9593732
- ZBTB4: enables, IDA PMID:16354688
- NAGA: enables, IPI with NAGA PMID:19683538
- NUDT5: enables, IDA PMID:27257257
- PRTFDC1: enables, IPI with PRTFDC1 PMID:21054786
- GZMA: enables, IDA PMID:12819770
- DEFA4: enables, IDA PMID:17088326
- KMT2A: enables, IDA PMID:11313484
- FNDC5: enables, IPI with FNDC5 PMID:24114836
- SP1: enables, IDA PMID:10393239
- ZBTB1: enables, IDA PMID:22753936; IEA
- SLC8B1: enables, IPI with SLC8B1 PMID:20018762; IEA
- PIP4K2B: enables, IDA PMID:9753329
- RACK1 (receptor for activated C kinase 1): enables, IPI with RACK1 PMID:24947010
- UXS1: enables, IDA PMID:23656592
- TNNC1: enables, IDA PMID:18092822
- THAP1: enables, IDA PMID:28299530
- GLIPR2: enables, IDA PMID:15123429
- UGT1A9: enables, IDA (occurs in endoplasmic reticulum) PMID:17179145; IEA
- ERN1: enables, IPI with ERN1 (causally upstream of obsolete peptidyl-serine trans-autophosphorylation; part of mRNA splicing, via endonucleolytic cleavage and ligation) PMID:21317875; IDA PMID:29198525; ISS; IEA
- SMAD3: enables, IPI with SMAD3 PMID:8774881
- DNM1L: enables, IDA PMID:22265414; IDA PMID:23530241; IEA
- EPHX2: enables, IDA PMID:15096040; IDA PMID:18513744
- CDSN (corneodesmosin): enables, IDA PMID:15086562
- ATG7: enables, IDA PMID:11096062
- GADD45A: enables, IDA PMID:20460379
- ACVR1: enables, IDA PMID:18436533
- INPP5F (inositol polyphosphate-5-phosphatase F): enables, IDA PMID:25869669
- NPM1: enables, IPI with NPM1 PMID:24106084; IDA PMID:9121481
- PDK2: enables, IPI with PDK2 PMID:19833728
- TSC2: enables, IPI with TSC2 PMID:10585443
- AGR2: enables, IPI with AGR2 (occurs in endoplasmic reticulum; has input AGR2) PMID:31040128
- PANK3: enables, IDA PMID:17631502; IDA PMID:27555321
- GRHL1: enables, IPI with GRHL1 PMID:29309642
- SNF8: enables, IPI with SNF8 PMID:14505570; IPI with SNF8 PMID:14519844
- BNIP3: enables, IDA PMID:10381623; IDA PMID:9396766
- SOX6: enables, IMP PMID:32442410
- PADI2: enables, IDA PMID:25621824
- JAML: enables, IDA PMID:12869515
- NR0B2: enables, IPI with NR0B2 PMID:16709599
- PHETA2: enables, IPI with PHETA2 PMID:21233288
- MMUT: enables, IDA PMID:20876572
- HTN3: enables, IDA PMID:32751915
- GBP4: enables, IDA PMID:21151871
- CHMP4C: enables, IPI with CHMP4C PMID:14505570; IPI with CHMP4C PMID:14519844; IEA
- LRRFIP1: enables, IDA PMID:23099021
- HIP1R: enables, IPI with HIP1R PMID:16415883; IEA
- NADK2: enables, IDA PMID:23212377
- HNF1B: enables, IPI with HNF1B PMID:1677179
- TPD52: enables, IDA PMID:9484778; IEA
- ATF3: enables, IPI with ATF3 PMID:8622660
- CYP2R1 (cytochrome P450 family 2 subfamily R member 1): enables, IDA PMID:18511070
- B2M (beta-2-microglobulin): enables, IPI with B2M (has input B2M) PMID:28468825
- HIF1AN: enables, IDA PMID:12446723
- NDP (norrin cystine knot growth factor NDP): enables, IPI with NDP PMID:17955262
- PSMD7: enables, IDA PMID:17559875
- STK26: enables, IPI with STK26 PMID:21561863
- HOGA1: enables, IDA PMID:21998747
- IDE: enables, IDA PMID:17613531; IDA PMID:19321446
- MIGA2: enables, IDA PMID:26711011
- PPCS: enables, IMP PMID:29754768
- DPY30 (dpy-30 histone methyltransferase complex regulatory subunit): enables, IPI with DPY30 PMID:19556245
- ADD1: enables, IPI with ADD1 PMID:7642559
- DPYD: enables, IDA PMID:1512248; ISS
- ADD2: enables, IPI with ADD2 PMID:7642559
- S100A16: enables, IPI with S100A16 PMID:17030513
- NUDT21: enables, IPI with NUDT21 PMID:20479262; IPI with NUDT21 PMID:21295486
- ABCD3: enables, IDA PMID:17609205
- GSTZ1: enables, IPI with GSTZ1 PMID:10739172
- DEFA6: enables, IDA PMID:17088326
- RAB11FIP3: enables, IDA PMID:17030804; IDA PMID:17394487
- CR2 (complement C3d receptor 2): enables, IDA PMID:11728339
- MMAA: enables, IDA PMID:20876572
- CEP131: enables, IDA PMID:24550735
- HIP1: enables, IPI with HIP1 PMID:15533940; IPI with HIP1 PMID:18790740
- MSH2: enables, IDA PMID:8942985
- KARS1: enables, IPI with KARS1 PMID:23159739
- STING1: enables, IDA PMID:19433799; IDA PMID:21074459; IDA PMID:22705373; IDA PMID:31230712; 1 more
- BAK1: enables, IDA PMID:23028632
- TERF2: enables, IPI with TERF2 PMID:9326950; IEA
- CLEC2A (C-type lectin domain family 2 member A): enables, IDA PMID:20194751
- PLEK: enables, IDA PMID:8694752
- PARK7: enables, IDA PMID:18711745; IPI with PARK7 PMID:24144264; IPI with PARK7 PMID:24567322
- KNSTRN: enables, IPI with KNSTRN PMID:26242911
- RABEP1: enables, IPI with RABEP1 PMID:15378032
- AKT1 (AKT serine/threonine kinase 1): enables, IDA PMID:10983986
- GTF2A2: enables, IPI with GTF2A2 PMID:8626665
- HNF4A (hepatocyte nuclear factor 4 alpha): enables, IDA PMID:12220494
- DEFA3 (defensin alpha 3): enables, IDA PMID:2006422
- DEFA5: enables, IDA PMID:17088326; IDA PMID:22573326; IDA PMID:25782105
- FXR2: enables, IDA PMID:7489725; IEA
- TBX1: enables, IDA PMID:11111039; IDA PMID:22095455
- CRPPA: enables, IDA PMID:26687144
- HSPB1: enables, IDA PMID:28144995
- USF2: enables, IPI with USF2 PMID:8576131
- TYW5: enables, IDA PMID:20972222
- EFEMP2: enables, IDA PMID:23782690
- RDH5: enables, IDA PMID:11675386
- ABCG4: enables, IDA PMID:16870176
- TRIM5 (tripartite motif containing 5): enables, IPI with TRIM5 PMID:11331580; IBA
- CST7: enables, IPI with CST7 PMID:15212960; IPI with CST7 PMID:15752368; IPI with CST7 (has target end location endoplasmic reticulum; has target end location Golgi apparatus) PMID:18256700
- PDCD6: enables, IDA PMID:25667979; IEA
- PKD2: enables, IDA PMID:38483987; IDA PMID:9192675
- CORO1A: enables, IDA PMID:15601263
- INHBB: enables, IPI with INHBB PMID:2575216
- MIGA1 (mitoguardin 1): enables, IDA PMID:26711011
- C16orf89: enables, IPI with C16orf89 PMID:20578903
- BNIP3L: enables, IDA PMID:10381623
- ARNT: enables, IDA PMID:16181639
- KLRF2: enables, IDA PMID:20194751
- DAXX: enables, IDA PMID:10698492
- PON1 (paraoxonase 1): enables, IPI with PON1 PMID:15772423
- POU3F3: enables, IDA PMID:31303265
- HMGCS1: enables, IDA PMID:20346956
- GCH1: enables, IPI with GCH1 PMID:16696853
- ACOX1: enables, IDA PMID:32169171; IEA
- FAP: enables, IDA PMID:10455171
- NFE4: enables, IDA PMID:11003662
- CHRNA7: enables, IDA PMID:8145738
- DROSHA: enables, IDA PMID:15574589
- CENPF (centromere protein F): enables, IPI with CENPF PMID:7642639; IEA
- TYROBP: enables, IDA PMID:9655483
- COL2A1: enables, IPI with COL2A1 PMID:8660302
- CEACAM5: enables, IDA PMID:18086185
- ACOT7: enables, IPI with ACOT7 PMID:10578051
- RNF40: enables, IPI with RNF40 PMID:10944455
- TBC1D22A: enables, IDA PMID:18186464
- ERVK-6: enables, IDA PMID:10557333
- GGCT: enables, IDA PMID:17932939; IDA PMID:18515354
- UGT1A1 (UDP glucuronosyltransferase family 1 member A1): enables, IDA (occurs in endoplasmic reticulum) PMID:17179145
- PDGFB: enables, IDA PMID:2836953
- ADRB3 (adrenoceptor beta 3): enables, IDA PMID:15123695
- SPPL3: enables, IDA PMID:15385547; IDA PMID:15998642; IDA PMID:16873890; IEA
- ACP3: enables, IDA PMID:10639192; IEA
- ST6GAL1: enables, IDA PMID:20378551
- MMACHC: enables, IPI with MMACHC PMID:22642810
- IKBKG: enables, IDA PMID:23091055
- COL9A3: enables, IPI with COL9A3 PMID:8660302
- TMEM266: enables, IDA PMID:30810529
- RIPK2: enables, IDA PMID:19337385
- NECTIN2: enables, IPI with NECTIN2 PMID:9845526; IEA
- JCHAIN: enables, IDA PMID:21786026
- SMIM1: enables, IDA (occurs in erythrocyte) PMID:23563606
- GBP1: enables, IDA PMID:10676968; IDA PMID:21151871
- AIMP1: enables, IDA PMID:11306575
- NLGN4X: enables, IDA PMID:18093521
- PIP4K2A (phosphatidylinositol-5-phosphate 4-kinase type 2 alpha): enables, IDA PMID:32130941
- SNX9: enables, IPI with SNX9 PMID:17948057
- CAMK2G: enables, IPI with CAMK2G PMID:20668654; IEA
- MTMR1: enables, IPI with MTMR1 PMID:27018598
- RBPMS: enables, IPI with RBPMS PMID:26347403
- UGT1A8: enables, IDA (occurs in endoplasmic reticulum) PMID:17179145; IEA
